cardiac muscle cell action potential
Homo sapiens, Harmonizome dataset GO Biological Process Annotations 2015

An action potential that occurs in a cardiac muscle cell. (Gene Ontology, GO_0086001)

Link: http://amigo.geneontology.org/amigo/term/GO:0086001
Set type: biological process

Genes (27):
- ANK2 (ankyrin 2)
- CAV3 (caveolin 3)
- DMD (dystrophin)
- FGF12 (fibroblast growth factor 12)
- GJA1 (gap junction protein alpha 1)
- GJA5 (gap junction protein alpha 5)
- GJC1 (gap junction protein gamma 1)
- GPD1L (glycerol-3-phosphate dehydrogenase 1 like)
- HCN4 (hyperpolarization activated cyclic nucleotide gated potassium channel 4)
- KCNA5 (potassium voltage-gated channel subfamily A member 5)
- KCNE1 (potassium voltage-gated channel subfamily E regulatory subunit 1)
- KCNE2 (potassium voltage-gated channel subfamily E regulatory subunit 2)
- KCNE5 (potassium voltage-gated channel subfamily E regulatory subunit 5)
- KCNH2 (potassium voltage-gated channel subfamily H member 2)
- KCNJ2 (potassium inwardly rectifying channel subfamily J member 2)
- KCNQ1 (potassium voltage-gated channel subfamily Q member 1)
- NEDD4L (NEDD4 like E3 ubiquitin protein ligase)
- NUP155 (nucleoporin 155)
- PKP2 (plakophilin 2)
- RYR2 (ryanodine receptor 2)
- SCN10A (sodium voltage-gated channel alpha subunit 10)
- SCN1B (sodium voltage-gated channel beta subunit 1)
- SCN2B (sodium voltage-gated channel beta subunit 2)
- SCN3B (sodium voltage-gated channel beta subunit 3)
- SCN4B (sodium voltage-gated channel beta subunit 4)
- SCN5A (sodium voltage-gated channel alpha subunit 5)
- SNTA1 (syntrophin alpha 1)
